Organism: Drosophila melanogaster
Source: FlyBase phenotype annotations (phenotypic class, or the anatomical structure affected)

Genes whose perturbation gives this phenotype (2):
- lola (longitudinals lacking): lola<2B13> PMID:8050351; lola<5D2> PMID:8050351
- Nrg (Neuroglian): Nrg<l10> (heat sensitive) PMID:9058324

Phenotype: abdominal 3 lateral monoscolopidial chordotonal organ lch1
Any abdominal lateral monoscolopidial chordotonal organ lch1 (FBbt:00002823) that is part of some abdominal segment 3 (FBbt:00000024).
Identifier: FBbt:00002826
Parent terms: is a abdominal lateral monoscolopidial chordotonal organ lch1; part of larval abdominal segment 3
